TIGD5 (Homo sapiens): relations recorded in curated interaction databases

TIGD5 interacts with ADAMTS1 (BioGRID) [PMID 33961781]; ANKS3 (BioGRID) [PMID 33961781]; ARMC8 (IntAct/BioGRID) [PMID 28514442, 33961781]; BRD3 (BioGRID) [PMID 31753913]; C12orf75 (IntAct/BioGRID) [PMID 28514442, 33961781]; C3orf52 (BioGRID) [PMID 33961781]; CDH5 (IntAct/BioGRID) [PMID 28514442, 33961781]; CORO6 (IntAct/BioGRID) [PMID 28514442, 33961781]; CRYBG2 (BioGRID) [PMID 33961781]; DGCR2 (BioGRID) [PMID 33961781]; DNM2 (IntAct) [PMID 32814053]; DPPA4 (IntAct/BioGRID) [PMID 26186194, 28514442, 33961781]; DRC3 (BioGRID) [PMID 33961781]; EEPD1 (IntAct/BioGRID) [PMID 28514442]; EFNB1 (BioGRID) [PMID 33961781]; EFNB2 (IntAct/BioGRID) [PMID 26186194, 28514442, 33961781]; EFR3A (IntAct/BioGRID) [PMID 28514442, 33961781]; EFR3B (IntAct/BioGRID) [PMID 28514442, 33961781]; ERICH5 (IntAct/BioGRID) [PMID 28514442]; FTL (BioGRID) [PMID 33961781]; GAP43 (IntAct/BioGRID) [PMID 28514442, 33961781]; GID4 (IntAct/BioGRID) [PMID 28514442, 33961781]; GID8 (IntAct/BioGRID) [PMID 28514442]; GNAQ (IntAct/BioGRID) [PMID 28514442]; H4C1 (BioGRID) [PMID 30804502].
TIGD5 interacts with H4C11 (BioGRID) [PMID 30804502]; H4C12 (BioGRID) [PMID 30804502]; H4C13 (BioGRID) [PMID 30804502]; H4C14 (BioGRID) [PMID 30804502]; H4C15 (BioGRID) [PMID 30804502]; H4C16 (BioGRID) [PMID 30804502]; H4C2 (BioGRID) [PMID 30804502]; H4C3 (BioGRID) [PMID 30804502]; H4C4 (BioGRID) [PMID 30804502]; H4C5 (BioGRID) [PMID 30804502]; H4C6 (BioGRID) [PMID 30804502]; H4C8 (BioGRID) [PMID 30804502]; H4C9 (BioGRID) [PMID 30804502]; HAUS5 (BioGRID) [PMID 33961781]; HAVCR2 (IntAct/BioGRID) [PMID 28514442, 33961781]; HRAS (IntAct/BioGRID) [PMID 28514442, 33961781]; HSPA5 (IntAct/BioGRID) [PMID 30021884]; IKZF5 (IntAct/BioGRID) [PMID 28514442, 33961781]; KCTD6 (BioGRID) [PMID 33961781]; LTBR (IntAct/BioGRID) [PMID 26186194, 28514442]; LURAP1 (BioGRID) [PMID 33961781]; MAEA (IntAct/BioGRID) [PMID 28514442, 33961781]; MAGEA4 (IntAct/BioGRID) [PMID 25416956, 26186194, 28514442, 33961781]; MFAP4 (BioGRID) [PMID 33961781]; MKLN1 (IntAct/BioGRID) [PMID 28514442, 33961781].
TIGD5 interacts with NCAPH2 (IntAct/BioGRID) [PMID 28514442, 33961781]; NPHP1 (BioGRID) [PMID 33961781]; NR3C1 (BioGRID) [PMID 31182584]; P3H1 (IntAct/BioGRID) [PMID 28514442, 33961781]; P4HA1 (BioGRID) [PMID 33961781]; P4HA2 (IntAct/BioGRID) [PMID 28514442, 33961781]; P4HA3 (IntAct/BioGRID) [PMID 28514442, 33961781]; PAG1 (IntAct/BioGRID) [PMID 28514442]; PIPSL (BioGRID) [PMID 33961781]; PNMA2 (BioGRID) [PMID 33961781]; PPIAL4G (IntAct/BioGRID) [PMID 28514442]; PPP4R1L (BioGRID) [PMID 33961781]; PRMT2 (IntAct/BioGRID) [PMID 26186194, 28514442, 33961781]; RAMP2 (BioGRID) [PMID 33961781]; RAMP3 (BioGRID) [PMID 33961781]; RANBP10 (IntAct/BioGRID) [PMID 28514442, 33961781]; RIC8B (IntAct/BioGRID) [PMID 28514442, 33961781]; RMND5A (IntAct/BioGRID) [PMID 28514442, 33961781]; SKAP1 (IntAct/BioGRID) [PMID 26186194, 28514442, 33961781]; SPINT2 (IntAct/BioGRID) [PMID 26186194, 28514442, 33961781]; STEAP3 (IntAct/BioGRID) [PMID 28514442, 33961781]; TGM2 (BioGRID) [PMID 33961781]; THBS3 (IntAct/BioGRID) [PMID 26186194, 28514442, 33961781]; TRIM52 (BioGRID) [PMID 33961781]; TRIM55 (BioGRID) [PMID 31391242].
TIGD5 interacts with TRIM63 (BioGRID) [PMID 31391242]; TRMT10B (BioGRID) [PMID 26186194]; VIRMA (BioGRID) [PMID 29507755]; VSIG4 (IntAct/BioGRID) [PMID 26186194, 28514442, 33961781]; WDR26 (IntAct/BioGRID) [PMID 28514442, 33961781]; ZMYND19 (IntAct/BioGRID) [PMID 28514442, 33961781]; ZNF703 (IntAct/BioGRID) [PMID 28514442, 33961781]; ZNRD2 (IntAct/BioGRID) [PMID 28514442, 33961781].